Organism: Rattus norvegicus
Source: Rat Genome Database disease ontology annotations
Evidence codes: ISO sequence orthology

Genes annotated directly (1):
- Txndc15 (thioredoxin domain containing 15): ISO from OMIM; ISO from ClinVar PMID:25741868

Disease: Meckel syndrome 14
A Meckel syndrome that has material basis in homozygous or compound heterozygous mutation in the TXNDC15 gene on chromosome 5q31.
Identifier: DOID:0070703
Synonyms: MKS14; TXNDC15-RELATED CONDITION
Parent terms: is a autosomal recessive disease; is a Meckel syndrome
